Mi-2
Drosophila melanogaster, TFLink, small- and large-scale evidence

Targets (5):
- CG13675-RB
- CG13675 (uncharacterized protein)
- Gli (Gliotactin)
- Mad (Mothers against dpp)
- CG3793 (uncharacterized protein)
